# lipoteichoic acid binding

Organism: Rattus norvegicus
Source: Gene Ontology annotations
Aspect: molecular function
Evidence codes: IEA electronic annotation; ISO sequence orthology; ISS sequence or structural similarity

Binding to lipoteichoic acid.

Genes annotated directly (2):
- Cd6 (Cd6 molecule): enables, IEA; ISO
- Nlrp6 (NLR family, pyrin domain containing 6): enables, ISS; ISO

Genes annotated directly: enables, ISO (5):
- Dmbt1 (deleted in malignant brain tumors 1)
- Trem2 (triggering receptor expressed on myeloid cells 2)
- Tlr2 (toll-like receptor 2)
- Lbp (lipopolysaccharide binding protein)
- Cd14 (CD14 molecule)

Identifier: GO:0070891
Parent terms: is a carbohydrate derivative binding
